# regulation of ubiquitin-protein transferase activity

Organism: Homo sapiens
Source: miEAA, miRPathDB GO Biological process mature

microRNAs (19):
- hsa-miR-16-5p
- hsa-miR-17-3p
- hsa-miR-17-5p
- hsa-miR-182-5p
- hsa-miR-183-5p
- hsa-miR-200b-3p
- hsa-miR-200c-3p
- hsa-miR-200c-5p
- hsa-miR-203a-3p
- hsa-miR-20a-5p
- hsa-miR-21-5p
- hsa-miR-22-3p
- hsa-miR-27a-3p
- hsa-miR-3973
- hsa-miR-4328
- hsa-miR-486-5p
- hsa-miR-605-3p
- hsa-miR-92a-1-5p
- hsa-miR-93-5p
